Organism: Danio rerio
Source: Gene Ontology annotations
Aspect: biological process
Evidence codes: IMP mutant phenotype; ISS sequence or structural similarity

Genes annotated directly (3):
- apela (apelin receptor early endogenous ligand): involved in, ISS
- apln (apelin): involved in, ISS
- tafazzin (tafazzin, phospholipid-lysophospholipid transacylase): acts upstream of or within, IMP PMID:16794186

Further genes annotated to more specific terms (3):
- adm2b (adrenomedullin 2b)
- adma (adrenomedullin a)
- admb (adrenomedullin b)

GO term: positive regulation of heart contraction
Any process that activates or increases the frequency, rate or extent of heart contraction.
Identifier: GO:0045823
Synonyms: positive regulation of cardiac contraction; up regulation of heart contraction; up-regulation of heart contraction; upregulation of heart contraction
Parent terms: is a regulation of heart contraction; is a positive regulation of blood circulation
Regulates: positively regulates heart contraction
Child terms with annotated genes: positive regulation of heart rate (3)
